Organism: Rattus norvegicus
Source: Reactome, Enrichment Map gene sets
Note: members projected from human orthologs

Genes (1):
Hyal5

Pathway: Interaction With Cumulus Cells And The Zona Pellucida
Identifier: R-RNO-2534343.1
